PMC3123876__F6
Homo sapiens, Harmonizome dataset PFOCR Pathway Figure Associations 2023

Profiling experiments and pathway analysis (Pathway Figure Optical Character Recognition, )

Study: PMC3123876
Link: https://pfocr.wikipathways.org/figures/PMC3123876__F6.html
Set type: pathway

Genes (9):
C2, EDAR, EHF, MED1, MED13, PRSS1, PRSS2, ST18, TUBB
